Gene set: PMC12486367-Supplementary_Data2.pdf-488-ZNF445_ZNF445
Species: Homo sapiens
Database: Harmonizome dataset Rummagene Transcription Factor Associations 2026
Study: PMC12486367
Set type: transcription factor
Association: gene-transcription factor associations from automated text-mining of biomedical literature
Measurement: association by text-mining

Genes (58):
- ACVR2B (activin A receptor type 2B)
- ADAR (adenosine deaminase RNA specific)
- ADORA2A (adenosine A2a receptor)
- ANO4 (anoctamin 4)
- ATP11C (ATPase phospholipid transporting 11C (ATP11C blood group))
- B3GALT6 (beta-1,3-galactosyltransferase 6)
- BAZ2A (bromodomain adjacent to zinc finger domain 2A)
- BMPR2 (bone morphogenetic protein receptor type 2)
- C1QC (complement C1q C chain)
- CAPN13 (calpain 13)
- CEP57L1 (centrosomal protein 57 like 1)
- CHML (CHM like Rab escort protein)
- DTX4 (deltex E3 ubiquitin ligase 4)
- ENOPH1 (enolase-phosphatase 1)
- EPG5 (ectopic P-granules 5 autophagy tethering factor)
- FBXO32 (F-box protein 32)
- FRAS1 (Fraser extracellular matrix complex subunit 1)
- IDS (iduronate 2-sulfatase)
- IPO4 (importin 4)
- LARGE1 (LARGE xylosyl- and glucuronyltransferase 1)
- LCK (LCK proto-oncogene, Src family tyrosine kinase)
- LGR4 (leucine rich repeat containing G protein-coupled receptor 4)
- LPAR1 (lysophosphatidic acid receptor 1)
- LSM11 (LSM11, U7 small nuclear RNA associated)
- MAST2 (microtubule associated serine/threonine kinase 2)
- MRS2 (magnesium transporter MRS2)
- MTHFD1 (methylenetetrahydrofolate dehydrogenase, cyclohydrolase and formyltetrahydrofolate synthetase 1)
- NSUN4 (NOP2/Sun RNA methyltransferase 4)
- PLPPR4 (phospholipid phosphatase related 4)
- PLXDC2 (plexin domain containing 2)
- PNPLA6 (patatin like domain 6, lysophospholipase)
- PON3 (paraoxonase 3)
- PSMA5 (proteasome 20S subunit alpha 5)
- PSMD2 (proteasome 26S subunit ubiquitin receptor, non-ATPase 2)
- PTGS2 (prostaglandin-endoperoxide synthase 2)
- PXDC1 (PX domain containing 1)
- QTMAN (queuosine-tRNA mannosyltransferase)
- RAB20 (RAB20, member RAS oncogene family)
- RAB7A (RAB7A, member RAS oncogene family)
- RABGGTB (Rab geranylgeranyltransferase subunit beta)
- RAMACL (RNA guanine-7 methyltransferase activating subunit like)
- RANBP9 (RAN binding protein 9)
- RBM27 (RNA binding motif protein 27)
- RFFL (ring finger and FYVE like domain containing E3 ubiquitin protein ligase)
- RFWD3 (ring finger and WD repeat domain 3)
- RGS19 (regulator of G protein signaling 19)
- RNF8 (ring finger protein 8)
- SACK1H (scaffolding CK1 anchoring protein H)
- SENP1 (SUMO specific peptidase 1)
- SEPTIN3 (septin 3)
- SLAMF6 (SLAM family member 6)
- SMARCC1 (SWI/SNF related BAF chromatin remodeling complex subunit C1)
- ST6GALNAC6 (ST6 N-acetylgalactosaminide alpha-2,6-sialyltransferase 6)
- TMEM185B (transmembrane protein 185B)
- TTC39B (tetratricopeptide repeat domain 39B)
- UBE2L6 (ubiquitin conjugating enzyme E2 L6)
- VAMP5 (vesicle associated membrane protein 5)
- VILL (villin like)
